# ZNF222 (zinc finger protein 222)

Organism: Homo sapiens
Source: ChEA3 tissue library, colon
Content: genes co-expressed with the factor in samples of this tissue

Co-expressed genes (300):
AC002985.3, DRC1, HFM1, CTD-2026G22.1, INMT-MINDY4, TNNT3, IRX6, SFTPD, ANGPTL5, PNLIPRP3, RP11-40G16.1, CASTOR1, RP11-497J7.2, RP11-169K16.8, RP3-369A17.6, CTD-2616J11.11, GARIN1B, SLN, CDC27P2, CIDEA, MARCHF10, ASIP, SCN4A, CTD-2510F5.6, GKAP1,
CD5L, THPO, CYP2T1P, MAP7D1, DRC11, ZNF833P, NSMCE1, ZMAT2, CHURC1-FNTB, OLFM3, SNCG, CCDC178, RAP1A, RP11-15K19.2, RBAK-RBAKDN, SMIM43, SLC5A7, CASQ1, FABP4, GYPA, CES1P1, CCDC154, ZFP69, RPS16, FXYD6-FXYD2,
S100A6, TCEA2, MYL2, WASHC3, LRRC23, PSD, YBX3, SEC62, ABCB7, LOXHD1, CFAP36, CFAP61, RASGEF1C, ART5, MTCL3, ZFP91-CNTF, RNF214, UPF2, CATSPER3, VIT, KRABD1, JAKMIP1, COPS2, COX7A1, ARPC4-TTLL3,
NSMCE2, ZCWPW1, TOR1AIP1, AQP7P3, SNHG28, DHX40P1, AQP7P2, RALBP1, SYN1, UFSP2, TMEM255A, BEND5, CCDC181, SNRPD2, SDCBP, EIF2B3, ANP32B, PPP1R3F, CDO1, TRIM63, BST2, CD81, DRP2, RALYL, FAM229B,
CRYZ, PCGF2, PPP1R14A, THSD7B, TRAV8-2, LRIF1, TAC1, MTIF3, CHST10, NRG2, THYN1, WBP4, RTF2, C7, IL20RB, CTNNAL1, SAXO4, AQP7P4, KYAT1, AC008074.1, PRPH, ALKBH8, ZFP1, C1orf54, SNTA1,
ZNF30, ZNF34, PLAAT5, F8, RP11-641A6.5, CYP4B1, INTS9, SYN2, CCDC102A, PTS, NDUFV2, MPL, HOXD3, CUTC, USP48, GMPR, RPL28, POT1, CTF1, CIRSR, ING4, NAE1, ZNF182, RP11-793H13.10, CASC3,
HCN2, DPH5, SPAG7, CCDC82, CTSF, GEM, BBS4, DLGAP3, HOXD8, PDRG1, BFSP1, MBD4, TRMT61B, MRPS22, SUMO1P4, PPP3CB, RABEPK, RMP64, TMEM151A, AIMP1, DUSP26, TRAPPC2L, ENOX1, MYL6, PDE1A,
ZNF239, GUCY2EP, RNF32, ABCC8, NCAPGP1, BUD31, SLC9B2, CAMLG, TRNAU1AP, RAB3IL1, FAM13C, RBM34, RAMP1, ZNF852, MRPL53, WASF1, DYDC1, ATOX1, GRIK5, USP39, PAM, ZNF143, SCNN1D, CLGN, SLC2A4RG,
TNNI2, RP11-411B10.5, LPCAT2, ZFYVE21, STIMATE-MUSTN1, LARP7, RP11-265B8.5, ANO2, UROD, MRPS15, CCDC136, NRAP, KCNIP3, TMEM39B, NAA80, VPS26A, MNAT1, CREB3, PKIG, GLMN, DYNLRB2, PSME1, RP11-255E6.5, PTPN12, HDAC8,
NEK11, HMGN1P30, CALD1, GRIN2C, HDDC2, EVC2, VPS37D, PACSIN1, DCP1B, GID4, MAPK6P2, LRRC34, TSKS, METTL4, TTLL1, TDRKH, LCA5, TFAP2E, ATP5MF-PTCD1, CABYR, TCFL5, ZNF221, RP11-498M14.1, CTC-325H20.7, METTL9,
DNAJC6, PEX3, MRPS10, UBE2M, ARHGEF25, GSC, RP11-778J16.2, RP11-690I21.1, GPX4, TRIM34, NAP1L1, ZCCHC17, DDRGK1, FANCE, RNF167, ATP2B2, ZNF622, VRK2, WBP2, PRRG1, CCDC138, ZNF385B, RP11-343C2.11, TATDN3, GALNT15,
NYAP1, MRPL17, FAM76B, PLEKHA4, MSANTD3-TMEFF1, NANP, CDC16, AURKC, COLEC11, MTA3, PHTF1, GLIS2, TANK, FNDC11, ELFN1, LENG1, LIMCH1, PLAAT1, NUP88, SLC29A1, TRDN, KIF3C, KRABD4, RGS6, PTH1R
